Organism: Caenorhabditis elegans
Source: Gene Ontology annotations
Aspect: biological process
Evidence codes: IEA electronic annotation; IGI genetic interaction; IMP mutant phenotype; ISS sequence or structural similarity; NAS non-traceable author statement; TAS traceable author statement

Genes annotated directly (16):
- egl-27 (Egg-laying defective protein 27;GATA-type domain-containing protein): involved in, IMP PMID:9927605
- mom-5 (Protein mom-5): involved in, ISS PMID:9288750
- dsh-2 (DiSHevelled related): involved in, IGI with mig-5, mom-2 PMID:12110172; IGI with mig-5, mom-5 PMID:12110172; IEA
- pop-1 (Protein pop-1): involved in, TAS PMID:11807036; IEA
- cwn-2 (Protein Wnt-2): involved in, IGI with cam-1 PMID:19855022; IEA; ISS PMID:7553861
- hmg-1.2 (High mobility group protein 1.2): involved in, IGI with lin-17 PMID:10197987
- mom-1 (Protein-serine O-palmitoleoyltransferase porcupine): involved in, ISS
- lit-1 (Serine/threonine kinase NLK): involved in, IGI with apr-1 PMID:10380924; IGI with mom-2 PMID:10380924; IGI with mom-5 PMID:10380924; NAS PMID:15066285
- kin-19 (Casein kinase I isoform alpha): involved in, IMP PMID:10517632
- mom-2 (Protein mom-2): involved in, IEA; ISS PMID:9288749
- lin-44 (Abnormal cell lineage protein 44): involved in, IGI with cwn-1, egl-20, mom-2 PMID:16930586; IEA; ISS PMID:7553861
- sys-1 (Beta-catenin homolog sys-1): involved in, IMP PMID:17567664
- eor-1 (C2H2-type domain-containing protein;Zinc finger protein): involved in, IGI with pry-1 PMID:12130541
- cwn-1 (Protein Wnt-1): involved in, IEA; ISS PMID:7553861
- egl-20 (Protein Wnt): involved in, IEA; ISS PMID:9834184
- wrm-1 (Armadillo repeat-containing protein wrm-1): involved in, NAS PMID:15066285; IGI with pop-1 PMID:9288750; IMP PMID:9288750

Genes annotated directly: involved in, IEA (7):
- C02B8.6 (putative RING finger protein C02B8.6)
- Y105E8A.14 (E3 ubiquitin-protein ligase)
- C26B9.6 (RING-type domain-containing protein)
- dsh-1 (DiSHevelled related)
- mig-14 (Protein wntless homolog)
- mig-5 (Segment polarity protein dishevelled homolog mig-5)
- C55A6.1 (E3 ubiquitin-protein ligase)

Complexes and other annotated entities (1):
- Beta-catenin-lit-1 complex: involved in, NAS PMID:15066285

Further genes annotated to more specific terms (13):
- apr-1 (Adenomatous polyposis coli protein;Adenomatous polyposis coli protein-related protein 1)
- bar-1 (Beta-catenin/armadillo-related protein 1)
- cfz-2 (Frizzled-2)
- frk-1 (Fer-related kinase 1)
- gsk-3 (Glycogen synthase kinase-3)
- hmp-2 (Armadillo/beta-catenin-like repeat protein;Beta-catenin-like protein hmp-2)
- mig-1 (Frizzled-4)
- mom-4 (Mitogen-activated protein kinase kinase kinase mom-4)
- pry-1 (Axin-like protein pry-1)
- pygo-1 (BZIP domain-containing protein;SH3 domain-containing protein)
- sfrp-1 (NTR domain-containing protein;Secreted frizzled-related protein 1;Secreted frizzled-related protein 5-like)
- sptf-2 (Specificity protein transcription factor 2)
- vang-1 (Vang-like protein)

GO term: Wnt signaling pathway
The series of molecular signals initiated by binding of a Wnt protein to a frizzled family receptor on the surface of a target cell and ending with a change in cell state.
Identifier: GO:0016055
Synonyms: frizzled signaling pathway; frizzled signalling pathway; Wg signaling pathway; Wg signalling pathway; Wingless signaling pathway; Wingless signalling pathway
Parent terms: is a cell surface receptor signaling pathway
Child terms with annotated genes: non-canonical Wnt signaling pathway (11); canonical Wnt signaling pathway (23)
